tRNA-dihydrouridine16 synthase activity
Aspergillus nidulans FGSC A4, Gene Ontology annotations

Catalysis of the reaction: a 5,6-dihydrouracil16 in tRNA + NAD(P) = H+ + a uracil16 in tRNA + NAD(P)H.

Identifier: GO:0102262
Parent terms: is a tRNA dihydrouridine synthase activity
Aspect: molecular function
Evidence codes: IEA electronic annotation

Genes annotated directly (1):
- ANIA_00956 (tRNA-dihydrouridine synthase family protein): enables, IEA
